# histone methyltransferase binding

Organism: Homo sapiens
Source: Harmonizome dataset GO Molecular Function Annotations 2023
Set type: molecular function
Association: gene-molecular function associations from curated gene annotations
Measurement: association by literature curation

Interacting selectively and non-covalently with a histone methyltransferase enzyme. (Gene Ontology, GO_1990226)

Genes (12):
- CBX1 (chromobox 1)
- CBX3 (chromobox 3)
- CTNNB1 (catenin beta 1)
- HSP90AB1 (heat shock protein 90 alpha family class B member 1)
- LCOR (ligand dependent nuclear receptor corepressor)
- LCORL (ligand dependent nuclear receptor corepressor like)
- NOP56 (NOP56 ribonucleoprotein)
- PHF1 (PHD finger protein 1)
- PRDM12 (PR/SET domain 12)
- PRDM4 (PR/SET domain 4)
- RESF1 (retroelement silencing factor 1)
- WIZ (WIZ zinc finger)

Link: http://amigo.geneontology.org/amigo/term/GO:1990226
